abnormal long-term potentiation
Mus musculus, Mouse Genome Informatics, Mammalian Phenotype annotations of single-gene genotypes

alterations in a persistent robust synaptic response induced by synchronous stimulation of pre- and postsynaptic cells

Identifier: MP:0002207
Synonyms: abnormal long term potentiation; abnormal LTP; central nervous system: LTP anomalies; long term potentiation abnormalities
Parent terms: is a abnormal CNS synaptic transmission
Child terms with annotated genes: reduced long-term potentiation (142); enhanced long-term potentiation (69)

Genes whose perturbation gives this phenotype (33):
- App (amyloid beta precursor protein): App<tm1Dbo>/App<tm1Dbo> PMID:10188929
- Asic1 (acid-sensing ion channel 1): Asic1<tm1Wsh>/Asic1<tm1Wsh> PMID:11988176
- Bcan (brevican): Bcan<tm1Ref>/Bcan<tm1Ref> PMID:12370289
- Calb2 (calbindin 2): Calb2<tm1Map>/Calb2<tm1Map> PMID:9294225
- Camk2a (calcium/calmodulin-dependent protein kinase II alpha): Camk2a<tm4Sva>/Camk2a<tm4Sva> PMID:12408851; Camk2a<tm1Mllr>/Camk2a<tm1Mllr> PMID:12408852
- Camk2b (calcium/calmodulin-dependent protein kinase II, beta): Camk2b<tm1Yelg>/Camk2b<tm1Yelg> PMID:19503086
- Camkk2 (calcium/calmodulin-dependent protein kinase kinase 2, beta): Camkk2<tm1Kpg>/Camkk2<tm1Kpg> PMID:14586002
- Chrna2 (cholinergic receptor nicotinic alpha 2 subunit): Chrna2<tm1Jbou>/Chrna2<tm1Jbou> PMID:17466021
- Cpeb1 (cytoplasmic polyadenylation element binding protein 1): Cpeb1<tm1Rcht>/Cpeb1<tm1Rcht> PMID:15169862
- Crmp1 (collapsin response mediator protein 1): Crmp1<tm1.1Swl>/Crmp1<tm1.1Swl> PMID:17344389; Crmp1<tm1.1Swl>/Crmp1<+> PMID:17344389
- Ctnnd2 (catenin delta 2): Ctnnd2<tm1Lxin>/Ctnnd2<tm1Lxin> PMID:15380068
- Cybb (cytochrome b-245, beta polypeptide): Cybb<tm1Din>/Y PMID:19369559
- Disc1 (disrupted in schizophrenia 1): Disc1<tm1Kozo>/Disc1<tm1Kozo> PMID:21903668
- Dlg3 (discs large MAGUK scaffold protein 3): Dlg3<tm1Grnt>/Y PMID:17344405
- Dpp6 (dipeptidylpeptidase 6): Dpp6<tm1.1Dahn>/Dpp6<tm1.1Dahn> PMID:21943606
- Eif2ak4 (eukaryotic translation initiation factor 2 alpha kinase 4): Eif2ak4<tm1.2Dron>/Eif2ak4<tm1.2Dron> PMID:16121183
- Eif4ebp2 (eukaryotic translation initiation factor 4E binding protein 2): Eif4ebp2<tm1Klan>/Eif4ebp2<tm1Klan> PMID:16237163
- Gabra5 (gamma-aminobutyric acid type A receptor subunit alpha 5): Gabra5<tm1Twr>/Gabra5<tm1Twr> PMID:16597725
- Gnai1 (G protein subunit alpha i1): Gnai1<tm1Drs>/Gnai1<tm1Drs> PMID:14715142; Gnai1<tm1Drs>/Gnai1<+> PMID:14715142
- Gria1 (glutamate receptor, ionotropic, AMPA1 (alpha 1)): Gria1<tm7Rlh>/Gria1<tm7Rlh> PMID:21536866
- Gria3 (glutamate receptor, ionotropic, AMPA3 (alpha 3)): Gria3<tm1Zpj>/Y PMID:12848940
- Grik2 (glutamate receptor, ionotropic, kainate 2 (beta 2)): Grik2<tm1Sfh>/Grik2<tm1Sfh> PMID:11182092; Grik2<tm1Bvis>/Grik2<tm1Bvis> PMID:11182093
- Kcnh3 (potassium voltage-gated channel, subfamily H (eag-related), member 3): Kcnh3<tm1Akmi>/Kcnh3<tm1Akmi> PMID:19923296
- Limk1 (LIM domain kinase 1): Limk1<tm1Zpj>/Limk1<tm1Zpj> PMID:12123613
- Mbd1 (methyl-CpG binding domain protein 1): Mbd1<tm1Fhg>/Mbd1<tm1Fhg> PMID:12748381
- Ncan (neurocan): Ncan<tm1Ref>/Ncan<tm1Ref> PMID:11486035; Ncan<tm2Ref>/Ncan<tm2Ref> PMID:11486035; Ncan<tm3Ref>/Ncan<tm3Ref> PMID:11486035
- Nos1 (nitric oxide synthase 1, neuronal): Nos1<tm1Plh>/Nos1<tm1Plh> PMID:7518615
- Nova2 (NOVA alternative splicing regulator 2): Nova2<tm1Rbd>/Nova2<tm1Rbd> PMID:16213216
- Nrgn (neurogranin): Nrgn<tm1Kph>/Nrgn<tm1Kph> PMID:11016969
- Ntrk2 (neurotrophic tyrosine kinase, receptor, type 2): Ntrk2<tm1Mini>/Ntrk2<tm1Mini> PMID:12367511
- Stxbp5 (syntaxin binding protein 5 (tomosyn)): Stxbp5<tm1Ytk>/Stxbp5<tm1Ytk> PMID:18936251
- Ube3a (ubiquitin protein ligase E3A): Ube3a<tm1Alb>/Ube3a<+> PMID:24385930
- Vldlr (very low density lipoprotein receptor): Vldlr<tm1Her>/Vldlr<tm1Her> PMID:12167620

Further genes annotated to more specific terms (191):
Adap1 Adcy3 Adcyap1r1 Add2 Adgrb1 Aff2 Akap5 Ap3m2 Arc Arhgef6 Arhgef9 Atad1 Atrx Atxn1 B3gat1 Baiap2 Bdnf Btbd9 C3 Ca1 Cacna1b Cacnb3 Cacng8 Caln1 Ccdc88a
Ccr7 Cd247 Cdh2 Cdk5r1 Chrd Chst10 Clstn1 Cm Cnga2 Cnr1 Cplx2 Cpne6 Crbn Creb1 Ctnnb1 Del(16Es2el-T10)2Bld Dgcr8 Dgkb Dgke Dlg4 Doc2a Dpysl4 Efna3 Efnb3 Eif4g1
Elfn1 Epha4 Esr2 Fgf14 Fmr1 Ftsj1 Fyn Fzr1 Gabbr1 Gal Gfap Gria2 Grik1 Grik3 Grin1 Grin2a Grin2b Gripap1 Grm1 Grm5 Grn Hdac2 Htr2c Icam5 Igsf11
Itm2b Itpka Jade2 Kalrn Kcnab1 Kcnip3 Kcnn2 Kif17 Kif3b Ksr1 Lama2 Lepr Lhx5as1 Lrfn2 Lrp8 Lrrc4b Man2b1 Mapk3 Mapk9 Mapt Mas1 Mbnl2 Mecp2 Mirc19 Mmp9
Mtnr1b Nbea Ncf1 Nell2 Neto1 Nhlrc1 Nr2f1 Nrg1 Nrxn3 Nsmf Nsun5 Oprl1 Oprm1 P2rx4 Pak1 Pak2 Pak3 Pde4b Pdzd8 Phf21b Phf8 Pink1 Plat Ppp1r1a Ppp1r9a
Prkacb Prkar1b Prkcg Prnp Prrt1 Psap Pten Ptger2 Ptma Ptn Ptprd Ptprt Ptprz1 Rarb Rasgrf1 Raver1 Rgs14 Rims1 Rin1 Rnf19a Rock2 Rps23rg1 Ryr3 Sct Sctr
Serpine2 Shank2 Shank3 Shisa7 Sipa1l2 Slc17a7 Slc18a2 Slc24a2 Slc6a2 Slc6a3 Slc8a2 Slitrk4 Snca Sp4 Spred1 Srcin1 Srr St8sia4 Stx1a Syngap1 Synpo Tamalin Tcf4 Thrb Thy1
Tmem35a Tmod2 Tnc Trib2 Trpc5 Trpv1 Tsc2 Tspan6 Tspan7 Tyrobp Usp14 Vdac1 Wasf1 Wwc1 Ythdf1 Zdhhc7
